Disease: Kidney Calculi
Species: Homo sapiens
Database: DisGeNET, curated associations
UMLS: C0022650
Class: Disease or Syndrome

Associated genes (7):
- SPP1 (secreted phosphoprotein 1): score 0.60; CTD; 2 papers
- CLDN14 (claudin 14): score 0.50; CTD; 1 papers
- SOD1 (superoxide dismutase 1): score 0.31; CTD; 1 papers
- CAT (catalase): score 0.30; CTD; 1 papers
- GSTP1 (glutathione S-transferase pi 1): score 0.30; CTD; 1 papers
- POMC (proopiomelanocortin): score 0.30; CTD; 1 papers
- TRPM7 (transient receptor potential cation channel subfamily M member 7): score 0.30; CTD; 1 papers
